# doxylamine

Organism: Homo sapiens
Source: DSigDB
Evidence: ChEMBL activity

Targets (1):
- EHMT2 (euchromatic histone lysine methyltransferase 2): Potency 10000.0 nM
